Organism: Homo sapiens
Source: DisGeNET, all sources
Class: Disease or Syndrome

Score below 0.1, mostly text-mined (16):
SNCA, TTR, BGLAP, CEACAM1, CBLIF, GRM7, HP, MIF, MLN, MT3, NFE2L2, OPRM1, SLC15A1, NLGN3, LRRK2, MIR375

Disease: Gastrointestinal dysfunction
UMLS: C0679407
